# lens induction in camera-type eye (GO:0060235)

Organism: Mus musculus
Source: miEAA, GO Annotations indirect mature

microRNAs (15):
- mmu-miR-106b-5p
- mmu-miR-134-5p
- mmu-miR-136-5p
- mmu-miR-138-5p
- mmu-miR-17-5p
- mmu-miR-200c-3p
- mmu-miR-20a-5p
- mmu-miR-21a-5p
- mmu-miR-26a-5p
- mmu-miR-29b-3p
- mmu-miR-30e-5p
- mmu-miR-3109-3p
- mmu-miR-340-5p
- mmu-miR-709
- mmu-miR-9-5p
